FBXL12 (Homo sapiens): relations recorded in MSigDB transcription factor motif sets

FBXL12 has its expression controlled by RELA; TFAP2A.